Organism: Mus musculus
Source: MSigDB 2026.2.Mm, Mammalian Phenotype Ontology

Members (134):
Acvr1, Afdn, Amn, Apc, Aph1a, Atad3a, Axin1, Bmp4, Bptf, Chd1, Chd8, Chrd, Col2a1, Cops3, Crb2, Cripto, Cstf2, Ctnnb1, Cubn, Cul1, Dact1, Dad1, Daxx, Dhx9, Dpy30,
Drap1, Dsp, E4f1, Ecsit, Eif4g2, Elf5, Epb41l5, Exoc4, Fars2, Fermt2, Fgf8, Fgfr1, Fgfr2, Flcn, Flrt3, Fn1, Fntb, Foxa2, Foxh1, Gata6, Gdf3, Gpx4, Grb2, Gt(ROSA)26Sor, Hand1,
Hira, Hnf1b, Hnf4a, Hnrnpu, Hsbp1, Hsp90b1, Htt, Huwe1, Ift172, Kat2a, Kif3a, Lefty2, Max, Mbtps1, Mesp1, Mesp2, Metrn, Mtch2, Myh9, Nckap1, Nodal, Nr5a2, Nsd1, Otx2, Palb2,
Pdpk1, Pelo, Pisd, Pitx2, Pofut2, Poglut1, Ppp1r8, Pprc1, Prkci, Ptbp1, Ptk2, Ptpn11, Rab10, Rac1, Rangap1, Rdh10, Rnf2, Sall4, Serpinb5, Slc31a1, Smad1, Smad4, Smad5, Snai1, Sox17,
Sox2, Spint2, Strip1, Supt20, T, Tal1, Tbx6, Tfap2c, Tln1, Tlx2, Tpt1, Trim28, Trim33, Trim59, Trp63, Tsix, Ubiad1, Ugcg, Ugdh, Uhrf1, Usp39, Vcl, Vps26a, Vps41, Vps45,
Wasl, Wls, Wnt3, Wnt3a, Xrcc1, Zbtb17, Zfp568, Zic2, Zic3

Set: MP_ABNORMAL_GERM_LAYER_DEVELOPMENT
abnormal development of the three primary germ layers of the embryo
Exact source: MP:0001674
